Relations of Homo sapiens ANLN in curated interaction databases, through Pathway Commons (part 2 of 2)

ANLN interacts with MRPL41 (BioGRID) [PMID 31586073]; MRPS22 (BioGRID) [PMID 31586073]; MRPS27 (BioGRID) [PMID 31586073]; MRPS31 (BioGRID) [PMID 31586073]; MRPS35 (BioGRID) [PMID 31586073]; MRTO4 (BioGRID) [PMID 31586073]; MSLN (BioGRID) [PMID 33961781]; MSLNL (BioGRID) [PMID 31586073]; MTARC1 (BioGRID) [PMID 31586073]; MTCH2 (BioGRID) [PMID 31586073]; MTCL2 (BioGRID) [PMID 31586073]; MTHFD1L (BioGRID) [PMID 31586073]; MTHFD2 (BioGRID) [PMID 31586073]; MTX2 (BioGRID) [PMID 31586073]; MVK (BioGRID) [PMID 33961781]; MVP (BioGRID) [PMID 31586073]; MYADM (BioGRID) [PMID 31586073, 33961781]; MYBBP1A (BioGRID) [PMID 31586073]; MYC (IntAct/BioGRID) [PMID 21150319, 29467282, 30415952, 36424410]; MYH10 (BioGRID) [PMID 31586073]; MYH11 (BioGRID) [PMID 31586073]; MYH14 (BioGRID) [PMID 31586073]; MYH3 (BioGRID) [PMID 31586073]; MYH9 (IntAct/BioGRID) [PMID 26496610, 31586073]; MYL12A (IntAct/BioGRID) [PMID 26496610].
ANLN interacts with MYL12B (BioGRID) [PMID 31586073]; MYL6 (IntAct/BioGRID) [PMID 26496610, 31586073]; MYL6B (IntAct/BioGRID) [PMID 26496610, 31586073]; MYL9 (BioGRID) [PMID 31586073]; MYLK (IntAct/BioGRID) [PMID 26496610]; MYO10 (BioGRID) [PMID 31586073]; MYO18A (IntAct/BioGRID) [PMID 26496610, 31586073]; MYO19 (IntAct/BioGRID) [PMID 26496610]; MYO1A (BioGRID) [PMID 31586073]; MYO1B (IntAct/BioGRID) [PMID 26496610, 31586073]; MYO1C (IntAct/BioGRID) [PMID 26496610, 31586073]; MYO1D (BioGRID) [PMID 33961781]; MYO1E (IntAct/BioGRID) [PMID 26496610, 31586073]; MYO1F (BioGRID) [PMID 31586073]; MYO3A (BioGRID) [PMID 31586073]; MYO3B (BioGRID) [PMID 31586073]; MYO5A (IntAct/BioGRID) [PMID 26496610, 31586073]; MYO5B (IntAct/BioGRID) [PMID 26496610, 31586073]; MYO5C (IntAct/BioGRID) [PMID 26496610, 31586073, 33961781]; MYO6 (IntAct/BioGRID) [PMID 26496610, 31586073]; MYOF (BioGRID) [PMID 31586073]; N4BP3 (BioGRID) [PMID 31586073]; NAP1L1 (BioGRID) [PMID 31586073]; NAP1L4 (BioGRID) [PMID 31586073]; NAT10 (BioGRID) [PMID 31586073].
ANLN interacts with NBR1 (BioGRID) [PMID 33545068]; NCKIPSD (BioGRID) [PMID 31586073]; NCL (BioGRID) [PMID 31586073]; NDUFA9 (BioGRID) [PMID 31586073]; NEFL (BioGRID) [PMID 31586073]; NEK2 (BioGRID) [PMID 31586073]; NES (BioGRID) [PMID 31586073]; NEXN (IntAct/BioGRID) [PMID 26496610, 31586073]; NGRN (BioGRID) [PMID 31586073]; NIFK (BioGRID) [PMID 31586073]; NIN (IntAct/BioGRID) [PMID 26638075, 33961781]; NIP7 (BioGRID) [PMID 31586073]; NKRF (BioGRID) [PMID 31586073]; NOB1 (BioGRID) [PMID 31586073]; NOC2L (BioGRID) [PMID 31586073]; NOC3L (BioGRID) [PMID 31586073]; NOC4L (BioGRID) [PMID 31586073]; NOL6 (BioGRID) [PMID 31586073]; NOLC1 (BioGRID) [PMID 31586073]; NOP10 (BioGRID) [PMID 31586073]; NOP14 (BioGRID) [PMID 31586073]; NOP2 (BioGRID) [PMID 31586073]; NOP56 (BioGRID) [PMID 31586073]; NOP58 (BioGRID) [PMID 31586073]; NPM1 (BioGRID) [PMID 31586073].
ANLN interacts with NR3C1 (IntAct/BioGRID) [PMID 26496610]; NRAS (BioGRID) [PMID 31586073]; NSUN2 (BioGRID) [PMID 31586073]; NT5E (BioGRID) [PMID 31586073]; NUMA1 (BioGRID) [PMID 31586073]; NUMB (IntAct/BioGRID) [PMID 26496610]; NUP160 (BioGRID) [PMID 31586073]; NUP93 (BioGRID) [PMID 31586073]; NUPR1 (BioGRID) [PMID 32780723]; NVL (BioGRID) [PMID 31586073]; OAT (BioGRID) [PMID 31586073]; OFD1 (BioGRID) [PMID 31586073]; OGDH (BioGRID) [PMID 31586073]; OXCT2 (BioGRID) [PMID 31586073]; OXSM (BioGRID) [PMID 33961781]; P4HA1 (BioGRID) [PMID 31586073]; PABPC1 (BioGRID) [PMID 31586073]; PABPC1L (BioGRID) [PMID 31586073]; PABPC1L2A (BioGRID) [PMID 31586073]; PABPC1L2B (BioGRID) [PMID 31586073]; PABPC3 (BioGRID) [PMID 31586073]; PABPC4 (BioGRID) [PMID 31586073]; PABPC5 (BioGRID) [PMID 31586073]; PACSIN3 (IntAct/BioGRID) [PMID 26496610, 31586073, 33961781]; PALM (BioGRID) [PMID 33961781].
ANLN interacts with PALM2AKAP2 (IntAct/BioGRID) [PMID 26496610]; PAN3 (BioGRID) [PMID 31586073]; PAPOLA (BioGRID) [PMID 33961781]; PARP1 (BioGRID) [PMID 34079125, 35013556]; PATJ (BioGRID) [PMID 31586073]; PC (BioGRID) [PMID 31586073]; PCBP1 (BioGRID) [PMID 31586073]; PCBP2 (BioGRID) [PMID 31586073]; PCBP3 (BioGRID) [PMID 31586073]; PDCD11 (BioGRID) [PMID 31586073]; PDCD6 (BioGRID) [PMID 31586073]; PDHA1 (BioGRID) [PMID 31586073]; PDHB (BioGRID) [PMID 31586073]; PDZD2 (BioGRID) [PMID 31586073]; PELP1 (BioGRID) [PMID 31586073]; PES1 (BioGRID) [PMID 31586073]; PGAM5 (BioGRID) [PMID 31586073]; PHB1 (BioGRID) [PMID 31586073]; PHGDH (BioGRID) [PMID 31586073]; PHIP (BioGRID) [PMID 31586073]; PHKA2 (BioGRID) [PMID 31586073]; PHLDB1 (BioGRID) [PMID 31586073]; PHLPP1 (BioGRID) [PMID 33397691]; PICALM (IntAct/BioGRID) [PMID 26496610]; PIK3C2A (IntAct/BioGRID) [PMID 26496610].
ANLN interacts with PKM (BioGRID) [PMID 31586073]; PKP2 (BioGRID) [PMID 31586073]; PKP3 (BioGRID) [PMID 31586073]; PLCD1 (BioGRID) [PMID 31586073]; PLCD3 (BioGRID) [PMID 31586073]; PLD1 (BioGRID) [PMID 31586073]; PLD2 (BioGRID) [PMID 31586073]; PLEC (IntAct/BioGRID) [PMID 26496610, 31586073]; PLEKHG1 (BioGRID) [PMID 31586073]; PLEKHG3 (IntAct/BioGRID) [PMID 26496610, 31586073]; PLOD3 (BioGRID) [PMID 31586073]; PLS1 (BioGRID) [PMID 31586073]; PML (BioGRID) [PMID 34795231]; PNN (BioGRID) [PMID 31586073]; POLR1E (BioGRID) [PMID 35271311]; POLRMT (BioGRID) [PMID 31586073]; POP1 (BioGRID) [PMID 31586073]; POR (BioGRID) [PMID 31586073]; POTEE (BioGRID) [PMID 31586073]; POTEJ (BioGRID) [PMID 31586073]; POTEKP (BioGRID) [PMID 31586073]; PPFIBP1 (BioGRID) [PMID 31586073]; PPHLN1 (BioGRID) [PMID 31586073]; PPIB (BioGRID) [PMID 31586073]; PPIF (BioGRID) [PMID 35271311].
ANLN interacts with PPIG (BioGRID) [PMID 31586073]; PPL (BioGRID) [PMID 31586073]; PPP1CA (IntAct/BioGRID) [PMID 26496610, 31586073]; PPP1CB (IntAct/BioGRID) [PMID 26496610]; PPP1CC (BioGRID) [PMID 30344098, 31586073]; PPP1R12A (IntAct/BioGRID) [PMID 26496610, 31586073]; PPP1R12B (IntAct/BioGRID) [PMID 26496610, 31586073]; PPP1R18 (BioGRID) [PMID 31586073]; PPP1R9A (BioGRID) [PMID 31586073]; PPP1R9B (BioGRID) [PMID 31586073]; PRDX1 (BioGRID) [PMID 31586073]; PRDX5 (BioGRID) [PMID 31586073]; PRG4 (BioGRID) [PMID 31586073]; PRKAR2A (BioGRID) [PMID 31586073]; PRKCA (BioGRID) [PMID 33961781]; PRKD3 (BioGRID) [PMID 31586073]; PRKDC (BioGRID) [PMID 31586073]; PRKN (BioGRID) [PMID 35256949, 35509820]; PRMT1 (BioGRID) [PMID 34728620]; PROCR (BioGRID) [PMID 31586073]; PRPF38A (BioGRID) [PMID 31586073]; PRPF40A (BioGRID) [PMID 31586073, 33961781]; PRPF6 (BioGRID) [PMID 31586073]; PRPF8 (BioGRID) [PMID 31586073]; PRPH (BioGRID) [PMID 31586073].
ANLN interacts with PRSS56 (BioGRID) [PMID 31586073]; PRSS8 (BioGRID) [PMID 33961781]; PSMA5 (BioGRID) [PMID 31586073]; PSMC2 (BioGRID) [PMID 31586073]; PSMD2 (BioGRID) [PMID 31586073]; PTBP1 (BioGRID) [PMID 31586073]; PTCD1 (BioGRID) [PMID 31586073]; PTPMT1 (BioGRID) [PMID 31586073]; PTPN1 (BioGRID) [PMID 31586073]; PUF60 (BioGRID) [PMID 31586073]; PUM3 (BioGRID) [PMID 31586073]; PWP2 (BioGRID) [PMID 31586073]; PYCR1 (BioGRID) [PMID 31586073]; QARS1 (BioGRID) [PMID 31586073]; QPCTL (BioGRID) [PMID 31586073]; RAB10 (BioGRID) [PMID 31586073]; RAB13 (BioGRID) [PMID 31586073]; RAB14 (BioGRID) [PMID 31586073]; RAB15 (BioGRID) [PMID 31586073]; RAB1A (BioGRID) [PMID 31586073]; RAB21 (BioGRID) [PMID 31586073, 33961781]; RAB2A (BioGRID) [PMID 31586073]; RAB32 (BioGRID) [PMID 31586073]; RAB3D (BioGRID) [PMID 31586073]; RAB5C (BioGRID) [PMID 31586073].
ANLN interacts with RAB7A (BioGRID) [PMID 31586073]; RACGAP1 (BioGRID) [PMID 31586073]; RACK1 (BioGRID) [PMID 31586073]; RAI14 (IntAct/BioGRID) [PMID 26496610, 31586073]; RALA (BioGRID) [PMID 31586073]; RAN (BioGRID) [PMID 31586073]; RANBP6 (BioGRID) [PMID 33961781]; RAP2A (BioGRID) [PMID 31586073]; RAP2B (BioGRID) [PMID 31586073]; RAP2C (BioGRID) [PMID 31586073]; RARA (BioGRID) [PMID 31586073]; RASL12 (BioGRID) [PMID 31586073]; RBBP7 (BioGRID) [PMID 31586073]; RBM12B (BioGRID) [PMID 31586073]; RBM14 (BioGRID) [PMID 31586073]; RBM15 (BioGRID) [PMID 31586073]; RBM23 (BioGRID) [PMID 31586073]; RBM26 (BioGRID) [PMID 33961781]; RBM28 (BioGRID) [PMID 31586073]; RBM34 (BioGRID) [PMID 31586073]; RBMX (BioGRID) [PMID 31586073]; RBMXL1 (BioGRID) [PMID 31586073]; RBMXL2 (BioGRID) [PMID 31586073]; RDH10 (BioGRID) [PMID 31586073]; RDX (BioGRID) [PMID 31586073].
ANLN interacts with RFC1 (BioGRID) [PMID 31586073]; RFC4 (BioGRID) [PMID 31586073]; RFC5 (BioGRID) [PMID 31586073]; RHOA (BioGRID) [PMID 25959226, 31871319]; RHOB (BioGRID) [PMID 31871319, 34079125]; RHOC (BioGRID) [PMID 31586073, 31871319]; RHOT1 (BioGRID) [PMID 31586073]; RHOT2 (BioGRID) [PMID 31586073]; RIC8A (BioGRID) [PMID 31586073]; RMDN1 (BioGRID) [PMID 33961781]; RMDN3 (BioGRID) [PMID 31586073]; RNF114 (BioGRID) [PMID 33961781]; RNPS1 (BioGRID) [PMID 31586073]; ROCK1 (BioGRID) [PMID 31586073]; RPAP1 (BioGRID) [PMID 31586073]; RPF2 (BioGRID) [PMID 31586073]; RPL10 (BioGRID) [PMID 31586073]; RPL10A (BioGRID) [PMID 31586073]; RPL10L (BioGRID) [PMID 31586073]; RPL11 (BioGRID) [PMID 31586073]; RPL12 (BioGRID) [PMID 31586073]; RPL13 (BioGRID) [PMID 31586073]; RPL13A (BioGRID) [PMID 31586073]; RPL14 (BioGRID) [PMID 31586073]; RPL15 (BioGRID) [PMID 31586073].
ANLN interacts with RPL17 (BioGRID) [PMID 31586073]; RPL18 (BioGRID) [PMID 31586073]; RPL18A (BioGRID) [PMID 31586073]; RPL19 (BioGRID) [PMID 31586073]; RPL21 (BioGRID) [PMID 31586073]; RPL22 (BioGRID) [PMID 31586073]; RPL23 (BioGRID) [PMID 31586073]; RPL23A (BioGRID) [PMID 31586073]; RPL24 (BioGRID) [PMID 31586073]; RPL26 (BioGRID) [PMID 31586073]; RPL26L1 (BioGRID) [PMID 31586073]; RPL27 (BioGRID) [PMID 31586073]; RPL28 (BioGRID) [PMID 31586073]; RPL29 (BioGRID) [PMID 31586073]; RPL3 (BioGRID) [PMID 31586073]; RPL31 (BioGRID) [PMID 31586073]; RPL32 (BioGRID) [PMID 31586073]; RPL34 (BioGRID) [PMID 31586073]; RPL35 (BioGRID) [PMID 31586073]; RPL35A (BioGRID) [PMID 31586073]; RPL36 (BioGRID) [PMID 31586073]; RPL36AL (BioGRID) [PMID 31586073]; RPL3L (BioGRID) [PMID 31586073]; RPL4 (BioGRID) [PMID 31586073]; RPL5 (BioGRID) [PMID 31586073].
ANLN interacts with RPL6 (BioGRID) [PMID 31586073]; RPL7 (BioGRID) [PMID 31586073]; RPL7A (BioGRID) [PMID 31586073]; RPL7L1 (BioGRID) [PMID 31586073]; RPL8 (BioGRID) [PMID 31586073]; RPL9 (BioGRID) [PMID 31586073]; RPL9P7 (BioGRID) [PMID 31586073]; RPL9P8 (BioGRID) [PMID 31586073]; RPLP0 (BioGRID) [PMID 31586073]; RPLP0P6 (BioGRID) [PMID 31586073]; RPLP1 (BioGRID) [PMID 31586073]; RPLP2 (BioGRID) [PMID 31586073]; RPN1 (BioGRID) [PMID 31586073]; RPRD1A (BioGRID) [PMID 33961781]; RPRD1B (BioGRID) [PMID 33961781]; RPS10 (BioGRID) [PMID 31586073]; RPS10P5 (BioGRID) [PMID 31586073]; RPS11 (BioGRID) [PMID 31586073]; RPS12 (BioGRID) [PMID 31586073]; RPS13 (BioGRID) [PMID 31586073]; RPS14 (BioGRID) [PMID 31586073]; RPS15 (BioGRID) [PMID 31586073]; RPS15A (BioGRID) [PMID 31586073]; RPS16 (BioGRID) [PMID 31586073]; RPS17 (BioGRID) [PMID 31586073].
ANLN interacts with RPS18 (BioGRID) [PMID 31586073]; RPS19 (BioGRID) [PMID 31586073]; RPS2 (BioGRID) [PMID 31586073]; RPS20 (BioGRID) [PMID 31586073]; RPS21 (BioGRID) [PMID 31586073]; RPS23 (BioGRID) [PMID 31586073]; RPS24 (BioGRID) [PMID 31586073]; RPS26 (BioGRID) [PMID 31586073]; RPS26P11 (BioGRID) [PMID 31586073]; RPS27 (BioGRID) [PMID 31586073]; RPS27L (BioGRID) [PMID 31586073]; RPS28 (BioGRID) [PMID 31586073]; RPS29 (BioGRID) [PMID 31586073]; RPS3 (BioGRID) [PMID 31586073]; RPS3A (BioGRID) [PMID 31586073]; RPS4X (BioGRID) [PMID 31586073]; RPS4Y1 (BioGRID) [PMID 31586073]; RPS4Y2 (BioGRID) [PMID 31586073]; RPS5 (BioGRID) [PMID 31586073]; RPS6 (BioGRID) [PMID 31586073]; RPS7 (BioGRID) [PMID 31586073]; RPS8 (BioGRID) [PMID 31586073]; RPS9 (BioGRID) [PMID 31586073]; RPSA (BioGRID) [PMID 31586073]; RRAS2 (BioGRID) [PMID 33961781].
ANLN interacts with RRP12 (BioGRID) [PMID 31586073]; RRP15 (BioGRID) [PMID 31586073]; RRP1B (BioGRID) [PMID 31586073]; RRP8 (BioGRID) [PMID 31586073]; RRS1 (BioGRID) [PMID 31586073]; RSL1D1 (BioGRID) [PMID 31586073]; RTN4RL2 (BioGRID) [PMID 31586073]; RTTN (BioGRID) [PMID 31586073]; RUVBL1 (BioGRID) [PMID 31586073]; RUVBL2 (BioGRID) [PMID 31586073]; S100A10 (BioGRID) [PMID 31586073]; S100A2 (BioGRID) [PMID 33961781]; SAFB (BioGRID) [PMID 31586073]; SAMM50 (BioGRID) [PMID 31586073]; SART1 (BioGRID) [PMID 31586073]; SCRIB (BioGRID) [PMID 31586073]; SEC16A (BioGRID) [PMID 31586073]; SEPTIN10 (IntAct/BioGRID) [PMID 26496610, 31586073]; SEPTIN11 (BioGRID) [PMID 31586073]; SEPTIN14 (BioGRID) [PMID 31586073]; SEPTIN2 (IntAct/BioGRID) [PMID 26496610, 31586073]; SEPTIN6 (IntAct/BioGRID) [PMID 26496610, 31586073]; SEPTIN7 (IntAct/BioGRID/HPRD) [PMID 10931866, 26496610, 31586073]; SEPTIN8 (BioGRID) [PMID 31586073]; SEPTIN9 (IntAct/BioGRID) [PMID 26496610, 31586073].
ANLN interacts with SERBP1 (BioGRID) [PMID 31586073]; SERPINH1 (BioGRID) [PMID 31586073]; SF3A1 (BioGRID) [PMID 31586073]; SF3B1 (BioGRID) [PMID 31586073]; SH3KBP1 (BioGRID) [PMID 19531213, 31586073]; SHCBP1 (BioGRID) [PMID 31586073]; SHMT2 (BioGRID) [PMID 31586073]; SIPA1 (IntAct/BioGRID) [PMID 26496610]; SLC16A8 (BioGRID) [PMID 31586073]; SLC25A18 (BioGRID) [PMID 31586073]; SLC25A6 (BioGRID) [PMID 31586073]; SLC3A2 (BioGRID) [PMID 31586073]; SLC4A7 (BioGRID) [PMID 31586073]; SLC5A2 (BioGRID) [PMID 31586073]; SLTM (BioGRID) [PMID 31586073]; SMC1A (BioGRID) [PMID 31586073]; SMC4 (BioGRID) [PMID 31586073]; SMG8 (BioGRID) [PMID 31586073]; SND1 (BioGRID) [PMID 31586073]; SNRPB (BioGRID) [PMID 31586073]; SNRPD3 (BioGRID) [PMID 31586073]; SNTB2 (BioGRID) [PMID 31586073]; SNU13 (BioGRID) [PMID 31586073]; SNW1 (IntAct/BioGRID) [PMID 20467437]; SORBS2 (IntAct/BioGRID) [PMID 26496610].
ANLN interacts with SORD (IntAct/BioGRID) [PMID 26496610]; SPAG5 (BioGRID) [PMID 31586073]; SPAG9 (BioGRID) [PMID 31586073]; SPDEF (BioGRID) [PMID 31586073]; SPDYE4 (IntAct) [PMID 35016035]; SPECC1 (IntAct/BioGRID) [PMID 26496610, 31586073]; SPECC1L (IntAct/BioGRID) [PMID 26496610, 31586073, 33961781]; SPTAN1 (IntAct/BioGRID) [PMID 26496610, 31586073]; SPTB (BioGRID) [PMID 31586073]; SPTBN1 (IntAct/BioGRID) [PMID 26496610, 31586073]; SPTBN2 (BioGRID) [PMID 31586073]; SPTBN4 (BioGRID) [PMID 31586073]; SQSTM1 (BioGRID) [PMID 31586073, 33545068]; SRC (BioGRID) [PMID 31586073]; SRCAP (BioGRID) [PMID 31586073]; SRI (BioGRID) [PMID 35271311]; SRP14 (BioGRID) [PMID 31586073]; SRP68 (BioGRID) [PMID 31586073]; SRP72 (BioGRID) [PMID 31586073]; SRPRB (BioGRID) [PMID 31586073]; SRRM1 (BioGRID) [PMID 31586073]; SRRM2 (BioGRID) [PMID 31586073]; SRRT (BioGRID) [PMID 33961781]; SRSF1 (BioGRID) [PMID 31586073]; SRSF10 (BioGRID) [PMID 31586073].
ANLN interacts with SRSF12 (BioGRID) [PMID 31586073]; SRSF3 (BioGRID) [PMID 31586073]; SRSF5 (BioGRID) [PMID 31586073]; SRSF6 (BioGRID) [PMID 31586073]; SRSF7 (BioGRID) [PMID 31586073]; SRSF8 (BioGRID) [PMID 31586073]; SRSF9 (BioGRID) [PMID 31586073]; SSH2 (IntAct/BioGRID) [PMID 26496610]; SSRP1 (BioGRID) [PMID 31586073]; STAG3 (BioGRID) [PMID 31586073]; STARD9 (BioGRID) [PMID 31586073]; STOM (BioGRID) [PMID 31586073]; STON2 (IntAct/BioGRID) [PMID 26496610]; STRBP (BioGRID) [PMID 31586073]; SUMO2 (BioGRID) [PMID 32786267]; SUPT16H (BioGRID) [PMID 31586073]; SUPT5H (BioGRID) [PMID 33961781]; SUPV3L1 (BioGRID) [PMID 31586073]; SVIL (IntAct/BioGRID) [PMID 26496610, 31586073]; SYNCRIP (BioGRID) [PMID 31586073]; SYNE1 (BioGRID) [PMID 31586073]; SYNE2 (BioGRID) [PMID 31586073]; SYNPO (IntAct/BioGRID) [PMID 26496610, 31586073]; TAF10 (BioGRID) [PMID 17643375]; TAF2 (BioGRID) [PMID 31586073].
ANLN interacts with TARDBP (BioGRID) [PMID 31586073]; TASOR (BioGRID) [PMID 31586073]; TAX1BP1 (BioGRID) [PMID 33545068]; TBL3 (BioGRID) [PMID 31586073]; TBRG4 (BioGRID) [PMID 31586073]; TCEA2 (IntAct/BioGRID) [PMID 26496610]; TCP1 (BioGRID) [PMID 31586073]; TECR (BioGRID) [PMID 31586073]; TERF2IP (BioGRID) [PMID 34079125]; TES (IntAct/BioGRID) [PMID 26496610]; TFAM (BioGRID) [PMID 31586073]; THRAP3 (BioGRID) [PMID 31586073]; TIMM44 (BioGRID) [PMID 31586073]; TJP1 (BioGRID) [PMID 31586073]; TJP2 (BioGRID) [PMID 31586073]; TMEM11 (BioGRID) [PMID 31586073]; TMEM127 (BioGRID) [PMID 31586073]; TMEM64 (BioGRID) [PMID 31586073]; TMOD1 (IntAct/BioGRID) [PMID 26496610, 31586073]; TMOD2 (BioGRID) [PMID 31586073]; TMOD3 (IntAct/BioGRID) [PMID 26496610, 31586073]; TMPO (BioGRID) [PMID 31586073]; TNFAIP1 (IntAct/BioGRID) [PMID 26496610]; TNNC2 (BioGRID) [PMID 31586073]; TOLLIP (BioGRID) [PMID 33545068].
ANLN interacts with TOP1 (BioGRID) [PMID 31586073]; TOP1MT (BioGRID) [PMID 31586073]; TOP2A (BioGRID) [PMID 31586073]; TOP2B (BioGRID) [PMID 31586073]; TPM1 (IntAct/BioGRID) [PMID 26496610, 31586073]; TPM2 (IntAct/BioGRID) [PMID 26496610, 31586073]; TPM3 (IntAct/BioGRID) [PMID 26496610, 31586073]; TPM4 (IntAct/BioGRID) [PMID 26496610, 31586073]; TPRN (IntAct/BioGRID) [PMID 26496610, 31586073]; TRA2A (BioGRID) [PMID 31586073]; TRAP1 (BioGRID) [PMID 31586073]; TRIM25 (BioGRID) [PMID 29117863]; TRIM26 (BioGRID) [PMID 31586073]; TRIM27 (BioGRID) [PMID 31586073]; TRIM28 (BioGRID) [PMID 29955894]; TRIM4 (BioGRID) [PMID 31586073]; TRIM67 (BioGRID) [PMID 36215168]; TRIOBP (IntAct/BioGRID) [PMID 26496610, 31586073]; TRIP13 (BioGRID) [PMID 31586073]; TRMT10C (BioGRID) [PMID 31586073]; TSFM (BioGRID) [PMID 31586073]; TSR1 (BioGRID) [PMID 31586073]; TTLL12 (BioGRID) [PMID 33961781]; TUBG2 (BioGRID) [PMID 31586073]; TUFM (BioGRID) [PMID 31586073].
ANLN interacts with TWF1 (IntAct/BioGRID) [PMID 26496610, 31586073]; TXN2 (BioGRID) [PMID 33961781]; U2AF2 (BioGRID) [PMID 31586073]; UACA (IntAct/BioGRID) [PMID 26496610, 33961781]; UBA6 (BioGRID) [PMID 33961781]; UBAP2L (BioGRID) [PMID 26344197]; UBXN4 (BioGRID) [PMID 31586073]; UPF1 (BioGRID) [PMID 31586073]; URB1 (BioGRID) [PMID 31586073]; URB2 (BioGRID) [PMID 31586073]; USP6NL (BioGRID) [PMID 31586073]; UTP14A (BioGRID) [PMID 31586073]; UTP14C (BioGRID) [PMID 31586073]; UTP15 (BioGRID) [PMID 31586073]; UTP20 (BioGRID) [PMID 31586073]; UTP3 (BioGRID) [PMID 31586073]; UTP4 (BioGRID) [PMID 31586073]; UTP6 (BioGRID) [PMID 31586073]; UTS2 (BioGRID) [PMID 31586073]; VAMP3 (BioGRID) [PMID 33961781]; VANGL1 (BioGRID) [PMID 31586073]; VAPB (BioGRID) [PMID 33961781]; VCP (BioGRID) [PMID 31586073]; VDAC1 (BioGRID) [PMID 31586073]; VDAC2 (BioGRID) [PMID 31586073].
ANLN interacts with VIM (BioGRID) [PMID 31586073]; VIRMA (BioGRID) [PMID 29507755]; VPS28 (BioGRID) [PMID 33961781]; VPS37C (BioGRID) [PMID 33961781]; WDR1 (IntAct/BioGRID) [PMID 26496610, 31586073]; WDR12 (BioGRID) [PMID 31586073]; WDR36 (BioGRID) [PMID 31586073]; WDR43 (BioGRID) [PMID 31586073]; WDR75 (BioGRID) [PMID 31586073]; XPNPEP3 (BioGRID) [PMID 31586073]; XRCC5 (BioGRID) [PMID 31586073]; XRCC6 (BioGRID) [PMID 31586073]; XRN2 (BioGRID) [PMID 31586073]; YARS2 (BioGRID) [PMID 31586073]; YBX1 (BioGRID) [PMID 31586073]; YES1 (IntAct/BioGRID) [PMID 26496610, 31586073, 33961781]; YTHDC1 (BioGRID) [PMID 31586073]; YWHAG (BioGRID) [PMID 31586073]; YWHAH (IntAct/BioGRID) [PMID 36931259]; YWHAQ (BioGRID) [PMID 31586073]; ZBTB20 (IntAct/BioGRID) [PMID 26496610]; ZBTB38 (BioGRID) [PMID 29490077]; ZC3H18 (BioGRID) [PMID 31586073]; ZC3HAV1 (BioGRID) [PMID 31586073]; ZMAT4 (BioGRID) [PMID 31586073].
ANLN interacts with ZNF330 (BioGRID) [PMID 34079125]; ZWILCH (BioGRID) [PMID 26344197].